# LEF1 (lymphoid enhancer binding factor 1)

Organism: Homo sapiens
Source: TransmiR v3, literature

Activated microRNAs (15):
- hsa-mir-124-2: PMID 26071557
- hsa-mir-124-3: PMID 26071557
- hsa-mir-371a: HepG2, ChIP, Luciferase reporter assay; PMID 29928866
- hsa-mir-182: PMID 24335145
- hsa-mir-96: PMID 24335145
- hsa-mir-452: SW480;HCT116, ChIP, Luciferase reporter assay; PMID 30253791
- hsa-mir-150: PMID 27285761
- hsa-mir-371: PMID 22020335
- hsa-mir-181a-2: PMID 26045991
- hsa-mir-124-1: PMID 26071557
- hsa-mir-183: PMID 24335145
- hsa-mir-HCC1-1: Huh7, Luciferase reporter assay; PMID 29472529
- hsa-mir-30e: PMID 20372961
- hsa-mir-372: PMID 22020335
- hsa-mir-373: PMID 22020335
